GO term: corticotropin-releasing hormone receptor 2 binding
Species: Macaca mulatta
Database: Gene Ontology annotations
Description: Binding to a corticotropin-releasing hormone receptor type 2 (CRHR2). The CRHR2 has several splice variants that are located in sub-cortical areas of the brain and in the periphery.
Identifier: GO:0051431
Synonyms: CRHR2 binding; type 2 corticotropin releasing factor receptor binding; type 2 corticotropin-releasing factor receptor binding
Parent terms: is a corticotropin-releasing hormone receptor binding
Aspect: molecular function
Evidence codes: IBA biological aspect of ancestor; IEA electronic annotation

Genes annotated directly (4):
- UCN2 (urocortin 2): enables, IEA
- UCN (urocortin): enables, IBA
- CRH (corticotropin releasing hormone): enables, IBA
- A0A5F7ZY49: enables, IEA
